GO0051865 protein autoubiquitination
Mus musculus, miEAA, miRWalk GO mature

microRNAs (10):
- mmu-let-7b-5p
- mmu-miR-146a-5p
- mmu-miR-15a-5p
- mmu-miR-17-5p
- mmu-miR-223-3p
- mmu-miR-26a-5p
- mmu-miR-30e-5p
- mmu-miR-340-5p
- mmu-miR-34b-5p
- mmu-miR-9-5p
